Organism: Homo sapiens
Source: miEAA, Cellular miRNAome Highly expressed mature

microRNAs (14):
hsa-let-7a-5p hsa-let-7f-5p hsa-miR-100-5p hsa-miR-127-3p hsa-miR-148a-3p hsa-miR-191-5p hsa-miR-205-5p hsa-miR-21-5p hsa-miR-22-3p hsa-miR-222-3p hsa-miR-27a-3p hsa-miR-31-5p hsa-miR-92a-3p hsa-miR-99b-5p

microRNA set: Highly expressed in Eye corneal epithelial cell
